Set: MAPK cascade
Species: Homo sapiens
Database: Harmonizome dataset GO Biological Process Annotations 2023
Description: An intracellular protein kinase cascade containing at least a MAPK, a MAPKK and a MAP3K. The cascade can also contain two additional tiers: the upstream MAP4K and the downstream MAP Kinase-activated kinase (MAPKAPK). The kinases in each tier phosphorylate and activate the kinases in the downstream tier to transmit a signal within a cell. (Gene Ontology, GO_0000165)
Link: http://amigo.geneontology.org/amigo/term/GO_0000165
Set type: biological process
Association: gene-biological process associations from curated gene annotations
Measurement: association by literature curation

Genes (99):
- APOA1 (apolipoprotein A1)
- AVP (arginine vasopressin)
- BRAF (B-Raf proto-oncogene, serine/threonine kinase)
- BRAP (BRCA1 associated protein)
- CAMKK2 (calcium/calmodulin dependent protein kinase kinase 2)
- CCL2 (C-C motif chemokine ligand 2)
- CCL3 (C-C motif chemokine ligand 3)
- CCL5 (C-C motif chemokine ligand 5)
- CCM2 (CCM2 scaffold protein)
- CCR5 (C-C motif chemokine receptor 5)
- CDK1 (cyclin dependent kinase 1)
- CTSH (cathepsin H)
- DUSP5 (dual specificity phosphatase 5)
- DUSP6 (dual specificity phosphatase 6)
- DUSP7 (dual specificity phosphatase 7)
- DUSP9 (dual specificity phosphatase 9)
- EGF (epidermal growth factor)
- FGF10 (fibroblast growth factor 10)
- FGF13 (fibroblast growth factor 13)
- FGFR1 (fibroblast growth factor receptor 1)
- FGFR3 (fibroblast growth factor receptor 3)
- HRAS (HRas proto-oncogene, GTPase)
- HSF1 (heat shock transcription factor 1)
- HTR2B (5-hydroxytryptamine receptor 2B)
- IGF1 (insulin like growth factor 1)
- IKBKB (inhibitor of nuclear factor kappa B kinase subunit beta)
- IL18 (interleukin 18)
- IL1B (interleukin 1 beta)
- IL31RA (interleukin 31 receptor A)
- ITGAV (integrin subunit alpha V)
- KARS1 (lysyl-tRNA synthetase 1)
- KDR (kinase insert domain receptor)
- KRAS (KRas proto-oncogene, GTPase)
- LGALS9 (galectin 9)
- LRRK2 (leucine rich repeat kinase 2)
- MAP2K1 (mitogen-activated protein kinase kinase 1)
- MAP2K2 (mitogen-activated protein kinase kinase 2)
- MAP2K3 (mitogen-activated protein kinase kinase 3)
- MAP2K4 (mitogen-activated protein kinase kinase 4)
- MAP2K5 (mitogen-activated protein kinase kinase 5)
- MAP2K6 (mitogen-activated protein kinase kinase 6)
- MAP2K7 (mitogen-activated protein kinase kinase 7)
- MAP3K11 (mitogen-activated protein kinase kinase kinase 11)
- MAP3K13 (mitogen-activated protein kinase kinase kinase 13)
- MAP3K20 (mitogen-activated protein kinase kinase kinase 20)
- MAP3K3 (mitogen-activated protein kinase kinase kinase 3)
- MAP3K4 (mitogen-activated protein kinase kinase kinase 4)
- MAP3K5 (mitogen-activated protein kinase kinase kinase 5)
- MAP3K7 (mitogen-activated protein kinase kinase kinase 7)
- MAP4K4 (mitogen-activated protein kinase kinase kinase kinase 4)
- MAPK1 (mitogen-activated protein kinase 1)
- MAPK11 (mitogen-activated protein kinase 11)
- MAPK12 (mitogen-activated protein kinase 12)
- MAPK13 (mitogen-activated protein kinase 13)
- MAPK14 (mitogen-activated protein kinase 14)
- MAPK3 (mitogen-activated protein kinase 3)
- MAPK8 (mitogen-activated protein kinase 8)
- MAPKAPK2 (MAPK activated protein kinase 2)
- MBL2 (mannose binding lectin 2)
- MEF2A (myocyte enhancer factor 2A)
- MEF2C (myocyte enhancer factor 2C)
- MEN1 (menin 1)
- MINK1 (misshapen like kinase 1)
- MOS (MOS proto-oncogene, serine/threonine kinase)
- MT3 (metallothionein 3)
- MYC (MYC proto-oncogene, bHLH transcription factor)
- NF1 (neurofibromin 1)
- NRAS (NRAS proto-oncogene, GTPase)
- NRTN (neurturin)
- PABPN1 (poly(A) binding protein nuclear 1)
- PAK1 (p21 (RAC1) activated kinase 1)
- PLVAP (plasmalemma vesicle associated protein)
- POU4F2 (POU class 4 homeobox 2)
- PPP1CB (protein phosphatase 1 catalytic subunit beta)
- PPP1CC (protein phosphatase 1 catalytic subunit gamma)
- PPP5C (protein phosphatase 5 catalytic subunit)
- PTGER4 (prostaglandin E receptor 4)
- PTPN3 (protein tyrosine phosphatase non-receptor type 3)
- PTPN7 (protein tyrosine phosphatase non-receptor type 7)
- RAPGEF2 (Rap guanine nucleotide exchange factor 2)
- RASGRP3 (RAS guanyl releasing protein 3)
- RBX1 (ring-box 1)
- RCE1 (Ras converting CAAX endopeptidase 1)
- RIT2 (Ras like without CAAX 2)
- SBK2 (SH3 domain binding kinase family member 2)
- SETX (senataxin)
- SHANK3 (SH3 and multiple ankyrin repeat domains 3)
- SOX9 (SRY-box transcription factor 9)
- TAOK2 (TAO kinase 2)
- TAOK3 (TAO kinase 3)
- TGFB1 (transforming growth factor beta 1)
- TNF (tumor necrosis factor)
- TNIK (TRAF2 and NCK interacting kinase)
- USP17L2 (ubiquitin specific peptidase 17 like family member 2)
- YWHAE (tyrosine 3-monooxygenase/tryptophan 5-monooxygenase activation protein epsilon)
- ZDHHC9 (zDHHC palmitoyltransferase 9)
- ZFP36 (ZFP36 zinc finger CCCH-type)
- ZFP36L1 (ZFP36 like 1 zinc finger CCCH-type)
- ZFP36L2 (ZFP36 like 2 zinc finger CCCH-type)
